response to hydrogen peroxide (GO:0042542)
Caenorhabditis elegans, WormEnrichr library GO Biological Process 2018

Set type: genes annotated to a Gene Ontology biological process

Genes (14):
prdx-2, impt-1, pde-3, frh-1, daf-11, gst-10, nth-1, pde-5, egl-4, ctl-1, pde-2, pde-1, ctl-3, ctl-2
